Organism: Homo sapiens
Source: DSigDB
Evidence: PubChem bioassay activity

Targets (3):
- AR (androgen receptor): Ratio Potency (uM) 20.5113 uM; Potency 26.6032 uM
- HTR1E (5-hydroxytryptamine receptor 1E)
- DRD3 (dopamine receptor D3)

Compound: Ergometrine
